developmental and epileptic encephalopathy 111
Homo sapiens, Alliance of Genome Resources disease annotations

A developmental and epileptic encephalopathy that is characterized by early-onset refractory seizures, global developmental delay, hypotonia, impaired gross motor development, impaired intellectual development, and absent speech and that has material basis in homozygous mutation in the DEPDC5 gene on chromosome 22q12.

Identifier: DOID:0051083
Synonyms: DEE111
Parent terms: is a autosomal recessive disease; is a developmental and epileptic encephalopathy
Evidence codes: IAGP association of genotype and phenotype

Associated genes (1):
- DEPDC5 (DEP domain containing 5, GATOR1 subcomplex subunit): implicated, IAGP
